GO term: phenylacetaldehyde dehydrogenase (NAD+) activity
Species: Bos taurus
Database: Gene Ontology annotations
Description: Catalysis of the reaction: 2-phenylacetaldehyde + H2O + NAD+ = 2-phenylacetate + 2 H+ + NADH.
Identifier: GO:0008957
Parent terms: is a aldehyde dehydrogenase (NAD+) activity
Aspect: molecular function
Evidence codes: ISS sequence or structural similarity

Genes annotated directly (1):
- ALDH2 (aldehyde dehydrogenase 2 family member): enables, ISS
